Organism: Homo sapiens
Source: Probes & Drugs

Targets (4):
- FFP: biochemical pActivity 4.3
- KDM4E (lysine demethylase 4E): biochemical pActivity 5.5
- KMT2A (lysine methyltransferase 2A): biochemical pActivity 5.55
- MEN1 (menin 1): biochemical pActivity 5.55

Compound: PD230508
